# DSS1 complex

Organism: Homo sapiens
Source: Harmonizome dataset CORUM Protein Complexes
Set type: protein complex
Association: protein-protein complex associations from curated complexes
Measurement: association by literature curation

Genes (13):
- BRCA2 (BRCA2 DNA repair associated)
- SEM1 (SEM1 26S proteasome subunit)
- INTS2 (integrator complex subunit 2)
- INTS8 (integrator complex subunit 8)
- INTS10 (integrator complex subunit 10)
- INTS5 (integrator complex subunit 5)
- LENG8 (leukocyte receptor cluster member 8)
- INTS11 (integrator complex subunit 11)
- INTS9 (integrator complex subunit 9)
- SAC3D1 (SAC3 domain containing 1)
- INTS7 (integrator complex subunit 7)
- INTS4 (integrator complex subunit 4)
- INTS6 (integrator complex subunit 6)

Link: http://mips.helmholtz-muenchen.de/genre/proj/corum/complexdetails.html?id=1154
